microRNA set: 20459774
Species: Homo sapiens
Database: miEAA, miRBase Pubmed precursor

microRNAs (28):
hsa-mir-2355, hsa-mir-23c, hsa-mir-3200, hsa-mir-3605, hsa-mir-3606, hsa-mir-3609, hsa-mir-3610, hsa-mir-3611, hsa-mir-3612, hsa-mir-3613, hsa-mir-3614, hsa-mir-3615, hsa-mir-3616, hsa-mir-3617, hsa-mir-3618, hsa-mir-3619, hsa-mir-3620, hsa-mir-3621, hsa-mir-3622a, hsa-mir-3622b, hsa-mir-374c, hsa-mir-514b, hsa-mir-548aa-1, hsa-mir-548aa-2, hsa-mir-548z,
hsa-mir-550b-1, hsa-mir-550b-2, hsa-mir-642b
